Disease: pulmonary hypertension
Species: Mus musculus
Database: Alliance of Genome Resources disease annotations
Description: A hypertension characterized by an increase of blood pressure in the pulmonary artery, pulmonary vein or pulmonary capillaries.
Identifier: DOID:6432
Synonyms: PHT
Parent terms: is a hypertension; is a lung disease
Child terms with annotated genes: persistent fetal circulation syndrome (5); primary pulmonary hypertension (22); pulmonary venoocclusive disease (10)
Evidence codes: IEA electronic annotation; TAS traceable author statement

Associated genes (253):
- Ace2: implicated via orthology, IEA based on ACE2 (Hsa)
- Ackr5: marker via orthology, IEA based on Ackr5 (Rno)
- Acvrl1: marker via orthology, IEA based on Acvrl1 (Rno) | implicated via orthology, IEA based on ACVRL1 (Hsa)
- Adm: implicated via orthology, IEA based on ADM (Hsa)
- Ager: marker via orthology, IEA based on AGER (Hsa)
- Agt: implicated via orthology, IEA based on Agt (Rno)
- Agtr1a: implicated via orthology, IEA based on AGTR1 (Hsa)
- Agtr1b: implicated via orthology, IEA based on AGTR1 (Hsa)
- Ahr: implicated via orthology, IEA based on Ahr (Rno) | marker via orthology, IEA based on AHR (Hsa)
- Ahsp: marker via orthology, IEA based on AHSP (Hsa)
- Alas1: marker via orthology, IEA based on Alas1 (Rno)
- Alox5 (arachidonate 5-lipoxygenase): implicated via orthology, IEA based on ALOX5 (Hsa), Alox5 (Rno)
- Alox5ap: marker via orthology, IEA based on ALOX5AP (Hsa) | implicated via orthology, IEA based on Alox5ap (Rno)
- Angpt1 (angiopoietin 1): marker via orthology, IEA based on Angpt1 (Rno)
- Angpt2 (angiopoietin 2): marker via orthology, IEA based on Angpt2 (Rno)
- Apln: marker via orthology, IEA based on APLN (Hsa)
- Atp2a2: marker via orthology, IEA based on Atp2a2 (Rno) | implicated via orthology, IEA based on ATP2A2 (Hsa)
- Atp5f1a: implicated via orthology, IEA based on Atp5f1a (Rno)
- Atp5pf (ATP synthase peripheral stalk subunit F6): implicated via orthology, IEA based on Atp5pf (Rno)
- Axin2: implicated via orthology, IEA based on Axin2 (Rno)
- Bcl2: marker via orthology, IEA based on Bcl2 (Rno)
- Bcl2l1: implicated via orthology, IEA based on Bcl2l1 (Rno)
- Bdkrb2: implicated via orthology, IEA based on Bdkrb2 (Rno)
- Birc5: implicated via orthology, IEA based on Birc5 (Rno) | marker via orthology, IEA based on BIRC5 (Hsa), Birc5 (Rno)
- Bmp7 (bone morphogenetic protein 7): marker via orthology, IEA based on Bmp7 (Rno)
- Bmpr1a: marker via orthology, IEA based on BMPR1A (Hsa)
- Bmpr1b (bone morphogenetic protein receptor, type 1B): marker via orthology, IEA based on BMPR1B (Hsa)
- Bmpr2: implicated via orthology, IEA based on BMPR2 (Hsa), Bmpr2 (Rno); IEA based on BMPR2 (Hsa)
- C1qtnf7: marker via orthology, IEA based on C1QTNF7 (Hsa)
- Casr (calcium-sensing receptor): marker via orthology, IEA based on Casr (Rno)
- Cav1 (caveolin 1, caveolae protein): marker via orthology, IEA based on CAV1 (Hsa), Cav1 (Rno)
- Cavin1: implicated, TAS (Cavin1<tm1Pfp>) PMID:24303100
- Ccdc80: implicated via orthology, IEA based on ccdc80 (Dre)
- Ccl2 (C-C motif chemokine ligand 2): marker via orthology, IEA based on Ccl2 (Rno)
- Ccl5 (C-C motif chemokine ligand 5): marker via orthology, IEA based on CCL5 (Hsa)
- Ccn2: marker via orthology, IEA based on Ccn2 (Rno)
- Cd209a: marker via orthology, IEA based on CD209 (Hsa)
- Cd209b: marker via orthology, IEA based on CD209 (Hsa)
- Cd209c: marker via orthology, IEA based on CD209 (Hsa)
- Cd209d (CD209d antigen): marker via orthology, IEA based on CD209 (Hsa)
- Cd209e: marker via orthology, IEA based on CD209 (Hsa)
- Cd28: marker via orthology, IEA based on CD28 (Hsa)
- Cd40: implicated via orthology, IEA based on Cd40 (Rno)
- Cd40lg: marker via orthology, IEA based on Cd40lg (Rno)
- Cd86: marker via orthology, IEA based on CD86 (Hsa)
- Cdh2: marker via orthology, IEA based on CDH2 (Hsa)
- Cdh5: marker via orthology, IEA based on Cdh5 (Rno)
- Cdkn1a: marker via orthology, IEA based on Cdkn1a (Rno)
- Cdkn1b (cyclin dependent kinase inhibitor 1B): marker via orthology, IEA based on Cdkn1b (Rno)
- Clu: marker via orthology, IEA based on Clu (Rno)
- Col1a1: marker via orthology, IEA based on Col1a1 (Rno)
- Col4a1: marker via orthology, IEA based on Col4a1 (Rno)
- Cp: marker via orthology, IEA based on CP (Hsa)
- Creb1: implicated via orthology, IEA based on Creb1 (Rno)
- Crp (C-reactive protein, pentraxin-related): marker via orthology, IEA based on CRP (Hsa)
- Csf3: implicated via orthology, IEA based on CSF3 (Hsa)
- Ctnnd1: marker via orthology, IEA based on CTNND1 (Hsa), Ctnnd1 (Rno)
- Ctss: implicated via orthology, IEA based on Ctss (Rno)
- Cx3cl1: marker via orthology, IEA based on CX3CL1 (Hsa), Cx3cl1 (Rno)
- Cx3cr1: implicated via orthology, IEA based on CX3CR1 (Hsa) | marker via orthology, IEA based on Cx3cr1 (Rno)
- Cxcr4: implicated via orthology, IEA based on Cxcr4 (Rno)
- Cyba: implicated via orthology, IEA based on Cyba (Rno)
- Cybb: marker via orthology, IEA based on Cybb (Rno)
- Cyp1a1: marker via orthology, IEA based on Cyp1a1 (Rno)
- Cyp2j11: implicated via orthology, IEA based on CYP2J2 (Hsa)
- Cyp2j12: implicated via orthology, IEA based on CYP2J2 (Hsa)
- Cyp2j13: implicated via orthology, IEA based on CYP2J2 (Hsa)
- Cyp2j5: implicated via orthology, IEA based on CYP2J2 (Hsa)
- Cyp2j6: implicated via orthology, IEA based on CYP2J2 (Hsa)
- Cyp2j7: implicated via orthology, IEA based on CYP2J2 (Hsa)
- Cyp2j8 (cytochrome P450, family 2, subfamily j, polypeptide 8): implicated via orthology, IEA based on CYP2J2 (Hsa)
- Cyp2j9: implicated via orthology, IEA based on CYP2J2 (Hsa)
- Cysltr1: implicated via orthology, IEA based on Cysltr1 (Rno)
- Ddah1: implicated via orthology, IEA based on Ddah1 (Rno)
- Dhps: marker via orthology, IEA based on DHPS (Hsa)
- Dnm1l: marker via orthology, IEA based on Dnm1l (Rno)
- Dohh: marker via orthology, IEA based on DOHH (Hsa), Dohh (Rno)
- Ece1: implicated via orthology, IEA based on Ece1 (Rno)
- Edn1: marker via orthology, IEA based on EDN1 (Hsa), Edn1 (Rno)
- Edn2: marker via orthology, IEA based on EDN2 (Hsa)
- Ednra: implicated via orthology, IEA based on EDNRA (Hsa), Ednra (Rno) | marker via orthology, IEA based on EDNRA (Hsa)
- Ednrb: implicated via orthology, IEA based on Ednrb (Rno) | marker via orthology, IEA based on EDNRB (Hsa)
- Egfr: implicated via orthology, IEA based on Egfr (Rno) | marker via orthology, IEA based on EGFR (Hsa)
- Egln1: marker via orthology, IEA based on Egln1 (Rno)
- Egln3: marker via orthology, IEA based on Egln3 (Rno)
- Egr1: marker via orthology, IEA based on EGR1 (Hsa), Egr1 (Rno)
- Eif5a: marker via orthology, IEA based on EIF5A (Hsa), Eif5a (Rno)
- Epas1: implicated via orthology, IEA based on EPAS1 (Hsa) | marker via orthology, IEA based on Epas1 (Rno)
- Ephx2: implicated via orthology, IEA based on Ephx2 (Rno)
- Epo: implicated via orthology, IEA based on EPO (Hsa)
- Esr1 (estrogen receptor 1 (alpha)): marker via orthology, IEA based on ESR1 (Hsa)
- Esr2: implicated via orthology, IEA based on Esr2 (Rno)
- F5: implicated via orthology, IEA based on F5 (Hsa)
- Fgf2 (fibroblast growth factor 2): marker via orthology, IEA based on FGF2 (Hsa) | implicated via orthology, IEA based on Fgf2 (Rno)
- Fgfr1: implicated via orthology, IEA based on Fgfr1 (Rno)
- Fis1: marker via orthology, IEA based on Fis1 (Rno)
- Fto: marker via orthology, IEA based on Fto (Rno)
- G6pd2 (glucose-6-phosphate dehydrogenase 2): implicated via orthology, IEA based on G6pd (Rno)
- G6pdx: implicated via orthology, IEA based on G6pd (Rno)
- Gata4: marker via orthology, IEA based on Gata4 (Rno)
- Gata6: marker via orthology, IEA based on GATA6 (Hsa), Gata6 (Rno)
- Gc: marker via orthology, IEA based on GC (Hsa)
- Gja1: marker via orthology, IEA based on Gja1 (Rno)
- Got1: marker via orthology, IEA based on Got1 (Rno)
- Got2: marker via orthology, IEA based on Got2 (Rno)
- Gpx3: marker via orthology, IEA based on GPX3 (Hsa)
- Has1: marker via orthology, IEA based on Has1 (Rno)
- Has2: marker via orthology, IEA based on Has2 (Rno)
- Has3: marker via orthology, IEA based on Has3 (Rno)
- Hbb-b1: implicated via orthology, IEA based on HBB (Hsa)
- Hbb-b2: implicated via orthology, IEA based on HBB (Hsa)
- Hbb-bh2: implicated via orthology, IEA based on HBB (Hsa)
- Hbb-bs: implicated via orthology, IEA based on HBB (Hsa)
- Hbb-bt: implicated via orthology, IEA based on HBB (Hsa)
- Hdac1: marker via orthology, IEA based on HDAC1 (Hsa), Hdac1 (Rno)
- Hdac2: marker via orthology, IEA based on HDAC2 (Hsa)
- Hdac3: marker via orthology, IEA based on HDAC3 (Hsa)
- Hdac4: marker via orthology, IEA based on HDAC4 (Hsa)
- Hdac5: marker via orthology, IEA based on HDAC5 (Hsa), Hdac5 (Rno)
- Hif1a: marker via orthology, IEA based on Hif1a (Rno)
- Hif3a: marker via orthology, IEA based on Hif3a (Rno)
- Hk1: marker via orthology, IEA based on Hk1 (Rno)
- Hmgb1: implicated via orthology, IEA based on Hmgb1 (Rno)
- Hmgcr: implicated via orthology, IEA based on Hmgcr (Rno)
- Hmox1: marker via orthology, IEA based on Hmox1 (Rno) | implicated via orthology, IEA based on HMOX1 (Hsa), Hmox1 (Rno)
- Hp: marker via orthology, IEA based on HP (Hsa)
- Hpgd: marker via orthology, IEA based on HPGD (Hsa), Hpgd (Rno)
- Hsp90aa1: marker via orthology, IEA based on Hsp90aa1 (Rno)
- Hspa1a: implicated via orthology, IEA based on HSPA1A (Hsa)
- Hspa1b: implicated via orthology, IEA based on HSPA1B (Hsa)
- Htr1b: marker via orthology, IEA based on HTR1B (Hsa)
- Hyal1: marker via orthology, IEA based on Hyal1 (Rno)
- Hyal2: marker via orthology, IEA based on Hyal2 (Rno)
- Icam1: marker via orthology, IEA based on ICAM1 (Hsa)
- Id1: implicated via orthology, IEA based on Id1 (Rno)
- Ifng: marker via orthology, IEA based on Ifng (Rno)
- Ifngr1: marker via orthology, IEA based on IFNGR1 (Hsa)
- Igf1r: marker via orthology, IEA based on Igf1r (Rno)
- Il10: marker via orthology, IEA based on IL10 (Hsa)
- Il13: marker via orthology, IEA based on IL13 (Hsa)
- Il13ra1: marker via orthology, IEA based on IL13RA1 (Hsa)
- Il13ra2 (interleukin 13 receptor, alpha 2): marker via orthology, IEA based on IL13RA2 (Hsa)
- Il1b: marker via orthology, IEA based on IL1B (Hsa)
- Il1rl1: marker via orthology, IEA based on IL1RL1 (Hsa)
- Il1rn: implicated via orthology, IEA based on IL1RN (Hsa)
- Il2 (interleukin 2): marker via orthology, IEA based on Il2 (Rno)
- Il23r: implicated via orthology, IEA based on IL23R (Hsa)
- Il33: marker via orthology, IEA based on IL33 (Hsa)
- Il6: implicated via orthology, IEA based on Il6 (Rno) | marker via orthology, IEA based on IL6 (Hsa)
- Itga5: marker via orthology, IEA based on ITGA5 (Hsa)
- Kcna5: marker via orthology, IEA based on KCNA5 (Hsa) | implicated via orthology, IEA based on KCNA5 (Hsa), Kcna5 (Rno)
- Kcnk3: implicated via orthology, IEA based on Kcnk3 (Rno)
- Kcnn4: implicated via orthology, IEA based on Kcnn4 (Rno)
- Lcn2: marker via orthology, IEA based on LCN2 (Hsa), Lcn2 (Rno)
- Map3k7: marker via orthology, IEA based on Map3k7 (Rno)
- Mapk1: implicated via orthology, IEA based on MAPK1 (Hsa)
- Mapk3: implicated via orthology, IEA based on MAPK3 (Hsa)
- Mb: marker via orthology, IEA based on Mb (Rno)
- Mfn1: marker via orthology, IEA based on Mfn1 (Rno)
- Mfn2: marker via orthology, IEA based on Mfn2 (Rno)
- Mif: marker via orthology, IEA based on MIF (Hsa)
- Mir140: marker via orthology, IEA based on MIR140 (Hsa)
- Mir143: marker via orthology, IEA based on MIR143 (Hsa)
- Mir17: marker via orthology, IEA based on MIR17 (Hsa)
- Mir221: marker via orthology, IEA based on MIR221 (Hsa)
- Mir223: marker via orthology, IEA based on MIR223 (Hsa)
- Mmp1a: implicated via orthology, IEA based on Mmp1 (Rno)
- Mmp9: marker via orthology, IEA based on MMP9 (Hsa) | implicated via orthology, IEA based on MMP9 (Hsa), Mmp9 (Rno)
- Mtor: implicated via orthology, IEA based on Mtor (Rno)
- Myc: implicated via orthology, IEA based on Myc (Rno)
- Nampt (nicotinamide phosphoribosyltransferase): marker via orthology, IEA based on NAMPT (Hsa), Nampt (Rno)
- Nfatc2: implicated via orthology, IEA based on Nfatc2 (Rno)
- Nnmt: marker via orthology, IEA based on Nnmt (Rno)
- Nog: marker via orthology, IEA based on Nog (Rno)
- Nos2: marker via orthology, IEA based on Nos2 (Rno); IEA based on NOS2 (Hsa)
- Nos3: marker via orthology, IEA based on NOS3 (Hsa), Nos3 (Rno) | implicated via orthology, IEA based on NOS3 (Hsa)
- Notch1: marker via orthology, IEA based on NOTCH1 (Hsa)
- Nox1: implicated via orthology, IEA based on Nox1 (Rno) | marker via orthology, IEA based on Nox1 (Rno)
- Nppa (natriuretic peptide type A): implicated via orthology, IEA based on Nppa (Rno)
- Nppb: marker via orthology, IEA based on NPPB (Hsa); IEA based on Nppb (Rno)
- Park7 (Parkinson disease (autosomal recessive, early onset) 7): implicated via orthology, IEA based on Park7 (Rno)
- Pcna: marker via orthology, IEA based on Pcna (Rno)
- Pdcd4 (programmed cell death 4): marker via orthology, IEA based on Pdcd4 (Rno)
- Pde3a: marker via orthology, IEA based on Pde3a (Rno)
- Pde5a: implicated via orthology, IEA based on Pde5a (Rno)
- Pdgfa: marker via orthology, IEA based on Pdgfa (Rno)
- Pdgfb: marker via orthology, IEA based on PDGFB (Hsa), Pdgfb (Rno)
- Pdia3: marker via orthology, IEA based on Pdia3 (Rno)
- Pecam1: implicated via orthology, IEA based on Pecam1 (Rno)
- Pgf: marker via orthology, IEA based on PGF (Hsa)
- Ptgdr: marker via orthology, IEA based on PTGDR (Hsa) | implicated via orthology, IEA based on Ptgdr (Rno)
- Ptgdr2: marker via orthology, IEA based on PTGDR2 (Hsa)
- Ptger2: marker via orthology, IEA based on PTGER2 (Hsa)
- Ptgir (prostaglandin I receptor (IP)): implicated via orthology, IEA based on PTGIR (Hsa), Ptgir (Rno)
- Ptgis: implicated via orthology, IEA based on PTGIS (Hsa), Ptgis (Rno)
- Ptgs2: implicated via orthology, IEA based on Ptgs2 (Rno)
- Ptk2: implicated via orthology, IEA based on PTK2 (Hsa)
- Ptprd: marker via orthology, IEA based on PTPRD (Hsa), Ptprd (Rno)
- Ramp2: marker via orthology, IEA based on Ramp2 (Rno)
- Rela: marker via orthology, IEA based on Rela (Rno)
- Rhoa: marker via orthology, IEA based on Rhoa (Rno)
- Ryr1: marker via orthology, IEA based on Ryr1 (Rno)
- Ryr2: marker via orthology, IEA based on Ryr2 (Rno)
- Sars2: implicated via orthology, IEA based on SARS2 (Hsa)
- Selenop: marker via orthology, IEA based on SELENOP (Hsa)
- Serpina1a (serine (or cysteine) peptidase inhibitor, clade A, member 1A): implicated via orthology, IEA based on Serpina1 (Rno) | marker via orthology, IEA based on SERPINA1 (Hsa)
- Serpina1b: marker via orthology, IEA based on SERPINA1 (Hsa) | implicated via orthology, IEA based on Serpina1 (Rno)
- Serpina1c: implicated via orthology, IEA based on Serpina1 (Rno) | marker via orthology, IEA based on SERPINA1 (Hsa)
- Serpina1d: implicated via orthology, IEA based on Serpina1 (Rno) | marker via orthology, IEA based on SERPINA1 (Hsa)
- Serpina1e: marker via orthology, IEA based on SERPINA1 (Hsa) | implicated via orthology, IEA based on Serpina1 (Rno)
- Serpine1 (serine (or cysteine) peptidase inhibitor, clade E, member 1): implicated via orthology, IEA based on SERPINE1 (Hsa), Serpine1 (Rno) | marker via orthology, IEA based on SERPINE1 (Hsa)
- Slc1a5 (solute carrier family 1 (neutral amino acid transporter), member 5): marker via orthology, IEA based on SLC1A5 (Hsa)
- Slc2a4: marker via orthology, IEA based on Slc2a4 (Rno)
- Slc39a12: implicated via orthology, IEA based on Slc39a12 (Rno)
- Slc6a4: implicated via orthology, IEA based on SLC6A4 (Hsa); IEA based on SLC6A4 (Hsa), Slc6a4 (Rno)
- Slc8a1: marker via orthology, IEA based on SLC8A1 (Hsa)
- Smad1: marker via orthology, IEA based on Smad1 (Rno)
- Smad4 (SMAD family member 4): marker via orthology, IEA based on Smad4 (Rno)
- Smad6: marker via orthology, IEA based on Smad6 (Rno)
- Smad7: marker via orthology, IEA based on Smad7 (Rno)
- Smad9: marker via orthology, IEA based on Smad9 (Rno)
- Smpd3: implicated via orthology, IEA based on Smpd3 (Rno)
- Sms: marker via orthology, IEA based on SMS (Hsa)
- Sod2: marker via orthology, IEA based on SOD2 (Hsa), Sod2 (Rno)
- Sod3: implicated via orthology, IEA based on Sod3 (Rno)
- Sox17: implicated via orthology, IEA based on SOX17 (Hsa) | marker via orthology, IEA based on SOX17 (Hsa), Sox17 (Rno)
- Stat3: implicated via orthology, IEA based on Stat3 (Rno)
- Tac1: implicated via orthology, IEA based on Tac1 (Rno)
- Tacr1: implicated via orthology, IEA based on Tacr1 (Rno)
- Tacr2: implicated via orthology, IEA based on Tacr2 (Rno)
- Tek: marker via orthology, IEA based on TEK (Hsa)
- Tert (telomerase reverse transcriptase): marker via orthology, IEA based on TERT (Hsa), Tert (Rno)
- Tgfb1: marker via orthology, IEA based on TGFB1 (Hsa) | implicated via orthology, IEA based on TGFB1 (Hsa)
- Tgfbr1: implicated via orthology, IEA based on Tgfbr1 (Rno) | marker via orthology, IEA based on TGFBR1 (Hsa)
- Tgfbr2: marker via orthology, IEA based on Tgfbr2 (Rno)
- Thbd: marker via orthology, IEA based on THBD (Hsa)
- Thpo: marker via orthology, IEA based on THPO (Hsa)
- Tnc: implicated via orthology, IEA based on Tnc (Rno) | marker via orthology, IEA based on TNC (Hsa); IEA based on Tnc (Rno)
- Tnf: marker via orthology, IEA based on TNF (Hsa)
- Tnfrsf12a: marker via orthology, IEA based on Tnfrsf12a (Rno)
- Top2a: marker via orthology, IEA based on Top2a (Rno)
- Trp53bp1: marker via orthology, IEA based on TP53BP1 (Hsa)
- Trpc3 (transient receptor potential cation channel, subfamily C, member 3): marker via orthology, IEA based on TRPC3 (Hsa)
- Trpc4: implicated via orthology, IEA based on Trpc4 (Rno)
- Trpc6: marker via orthology, IEA based on TRPC6 (Hsa)
- Trpv4: marker via orthology, IEA based on Trpv4 (Rno)
- Twist1: marker via orthology, IEA based on TWIST1 (Hsa), Twist1 (Rno)
- Uts2: marker via orthology, IEA based on Uts2 (Rno)
- Vcam1: marker via orthology, IEA based on Vcam1 (Rno)
- Vegfb: implicated via orthology, IEA based on VEGFB (Hsa)
- Vim: marker via orthology, IEA based on VIM (Hsa), Vim (Rno)
- Vip: implicated via orthology, IEA based on Vip (Rno)
- Vwf: implicated via orthology, IEA based on VWF (Hsa)

Further genes annotated to more specific terms (20):
Itgam, Aplnr, Trim63, Cps1, Atp13a3, Erg, Pparg, Eif2ak2, Eif2ak3, Fgfr2, Tnfsf4, Pten, Ddit3, Mir23a, Eif2ak4, Fbxo32, Atf4, Capns1, Foxf1, Adora2a
